Organism: Arabidopsis thaliana
Source: miEAA, miRBase Seed family mature

microRNAs (1):
ath-miR408-5p

microRNA set: CAGGGAA
